GO term: ciliary transition fiber
Species: Xenopus tropicalis
Database: Gene Ontology annotations
Description: A nine-bladed, propeller-like protein complex that links the distal end of the basal body and the cilium to the plasma membrane. Functions in protein sorting and gating (i.e. active and passive transport of proteins in and out of the cilium).
Identifier: GO:0097539
Synonyms: cilial transition fiber; cilial transition fibre; ciliary transition fibre; cilium transition fiber; cilium transition fibre
Parent terms: is a intracellular protein-containing complex; part of cilium
Aspect: cellular component
Evidence codes: IBA biological aspect of ancestor; IEA electronic annotation

Genes annotated directly (5):
- cep164 (centrosomal protein 164kDa): part of, IEA; IBA
- cep83 (centrosomal protein 83kDa): part of, IBA
- cep89 (centrosomal protein 89): part of, IBA
- fbf1 (Fas (TNFRSF6) binding factor 1): part of, IEA
- nin (ninein): part of, IBA
